# Meier-Gorlin syndrome 3

Organism: Xenopus tropicalis
Source: Alliance of Genome Resources disease annotations
Evidence codes: IEA electronic annotation

A Meier-Gorlin syndrome that has material basis in homozygous or compound heterozygous mutation in the ORC6 gene on chromosome 16q11.

Associated genes (1):
- orc6 (origin recognition complex subunit 6): implicated via orthology, IEA based on ORC6 (Hsa), Orc6 (Dme)

Identifier: DOID:0080514
Synonyms: MGORS3; ORC6-RELATED CONDITION
Parent terms: is a autosomal recessive disease; is a Meier-Gorlin syndrome
